Human papillomavirus 155 E1
Homo sapiens, Enrichr library Virus-Host PPI P-HIPSTer 2020

Set type: human proteins that interact, or are predicted to interact, with a virus or viral protein
Resource: http://phipster.org/

Genes (36):
APP, ATM, BAG3, BRCA1, CTNNB1, CUL3, ELAVL1, EP300, FN1, GRB2, NPM1, RAD23B, RB1, RBL1, RBL2, SIRT1, SQSTM1, SRC, STAT1, STAT3, SUMO1, TERF1, TERF2, TK1, TRIM28,
UBC, UBD, VARS1, VCAM1, VCP, YWHAB, YWHAE, YWHAG, YWHAH, YWHAQ, YWHAZ
